SLC25A1 (Homo sapiens): relations recorded in curated interaction databases

SLC25A1 interacts with AAR2 (BioGRID) [PMID 28515276]; AATF (BioGRID) [PMID 31363146]; AATK (IntAct/BioGRID) [PMID 25852190]; ACE2 (BioGRID) [PMID 34709727, 36057605]; ACOT9 (BioGRID) [PMID 31536960]; ADSL (BioGRID) [PMID 27684187]; AGO4 (IntAct/BioGRID) [PMID 19167051]; AGR2 (BioGRID) [PMID 30575818]; AMBRA1 (BioGRID) [PMID 30166453]; ANKRD55 (BioGRID) [PMID 31620119]; APP (IntAct) [PMID 30664241]; ARAF (IntAct/BioGRID) [PMID 25852190]; ARF4 (BioGRID) [PMID 27684187]; ASB10 (BioGRID) [PMID 24337577]; ASB14 (BioGRID) [PMID 24337577]; ASB17 (BioGRID) [PMID 24337577]; ASS1 (BioGRID) [PMID 27684187]; ASXL1 (BioGRID) [PMID 32683582]; ATAD3A (IntAct) [PMID 22453275]; ATG16L1 (BioGRID) [PMID 30196744]; ATP1A1 (BioGRID) [PMID 27684187]; ATP2A2 (BioGRID) [PMID 27684187]; ATP5F1C (BioGRID) [PMID 27684187]; ATP5MF (BioGRID) [PMID 31536960]; ATXN3 (BioGRID) [PMID 29111377].
SLC25A1 interacts with AURKB (BioGRID) [PMID 31586073]; AXL (IntAct/BioGRID) [PMID 31980649]; B2M (IntAct) [PMID 28169297]; BCKDK (IntAct/BioGRID) [PMID 32707033]; BET1 (IntAct/BioGRID) [PMID 29568061]; BMI1 (IntAct) [PMID 34316702]; BMPR1A (BioGRID) [PMID 27684187]; BRD7 (BioGRID) [PMID 30940648]; C15orf48 (BioGRID) [PMID 27499296]; CAMKK2 (IntAct/BioGRID) [PMID 32707033]; CAND1 (BioGRID) [PMID 27684187]; CAPZB (BioGRID) [PMID 27684187]; CASP4 (IntAct) [PMID 17353931]; CAV1 (IntAct/BioGRID) [PMID 31980649]; CBX4 (IntAct/BioGRID) [PMID 26496610]; CCNF (BioGRID) [PMID 33729478, 36114006]; CCT2 (BioGRID) [PMID 27684187]; CCT3 (BioGRID) [PMID 27684187]; CCT4 (BioGRID) [PMID 27684187]; CCT5 (BioGRID) [PMID 27684187]; CCT8 (BioGRID) [PMID 27684187]; CD274 (BioGRID) [PMID 32941674]; CDC42 (BioGRID) [PMID 31871319]; CDK4 (IntAct/BioGRID) [PMID 24981860]; CDK7 (BioGRID) [PMID 36042349].
SLC25A1 interacts with CDK9 (BioGRID) [PMID 27684187]; CFTR (IntAct) [PMID 26618866, 31324722, 36012204]; CGAS (BioGRID) [PMID 30471916]; CHCHD10 (BioGRID) [PMID 27499296]; CHMP4B (BioGRID) [PMID 31586073]; CIC (BioGRID) [PMID 29844126]; CISD3 (BioGRID) [PMID 27499296]; CIT (BioGRID) [PMID 31586073]; CLN3 (BioGRID) [PMID 23464991]; CLN5 (BioGRID) [PMID 23464991]; COIL (BioGRID) [PMID 34079125]; COQ9 (BioGRID) [PMID 27499296]; CSNK1A1 (BioGRID) [PMID 27684187]; CTNNB1 (BioGRID) [PMID 27684187]; CUL3 (BioGRID) [PMID 35563538]; DDR2 (IntAct/BioGRID) [PMID 35384245]; DDRGK1 (BioGRID) [PMID 32807901]; DDX24 (BioGRID) [PMID 35864588]; DNAH12 (BioGRID) [PMID 24337577]; DNAJA2 (BioGRID) [PMID 27684187]; DPP4 (BioGRID) [PMID 34709727]; DYNC1H1 (BioGRID) [PMID 27684187]; DYRK1A (BioGRID) [PMID 30773093]; EFTUD2 (BioGRID) [PMID 28515276]; EGLN3 (BioGRID) [PMID 26972000].
SLC25A1 interacts with ELK1 (IntAct/BioGRID) [PMID 31980649]; EMD (BioGRID) [PMID 34079125]; ENO1 (BioGRID) [PMID 27684187]; ERBB2 (IntAct) [PMID 24189400]; ERLIN2 (BioGRID) [PMID 27684187]; ESR1 (IntAct/BioGRID) [PMID 31527615]; ESR2 (BioGRID) [PMID 29509190]; ESRRB (BioGRID) [PMID 24189400]; FAM162A (BioGRID) [PMID 22939629]; FBP1 (BioGRID) [PMID 32041737]; FBXO6 (BioGRID) [PMID 22268729]; FBXO7 (BioGRID) [PMID 27503909]; FBXW7 (BioGRID) [PMID 33658012]; FES (IntAct/BioGRID) [PMID 32707033]; FN1 (IntAct/BioGRID) [PMID 19738201]; G3BP1 (IntAct) [PMID 34901782]; GABRA1 (BioGRID) [PMID 36030824]; GANAB (BioGRID) [PMID 27684187]; GMPS (BioGRID) [PMID 27684187]; GNB2 (BioGRID) [PMID 37689310]; GOLGA2 (IntAct/BioGRID) [PMID 29568061]; GRWD1 (BioGRID) [PMID 29991511]; HDAC5 (BioGRID) [PMID 21081666]; HDAC6 (BioGRID) [PMID 35676659]; HELLS (BioGRID) [PMID 27684187].
SLC25A1 interacts with HIF1AN (BioGRID) [PMID 26972000]; HLA-B (IntAct) [PMID 17353931]; HSF1 (BioGRID) [PMID 36339263]; HSP90AB1 (BioGRID) [PMID 27684187]; HSP90B1 (IntAct/BioGRID) [PMID 30021884]; HSPA8 (BioGRID) [PMID 27684187, 32687490]; HSPB1 (BioGRID) [PMID 30669930]; HSPD1 (BioGRID) [PMID 27684187]; IFITM1 (BioGRID) [PMID 34709727]; ILK (IntAct/BioGRID) [PMID 25852190]; IMMT (BioGRID) [PMID 26344197]; INS (BioGRID) [PMID 32457219]; IPO7 (BioGRID) [PMID 27684187]; IPO9 (BioGRID) [PMID 27684187]; ITFG1 (BioGRID) [PMID 25437307]; JUN (IntAct) [PMID 25609649]; KPNB1 (BioGRID) [PMID 27684187]; KRBOX4 (IntAct/BioGRID) [PMID 26496610]; L1TD1 (IntAct) [PMID 25702638]; LARP7 (BioGRID) [PMID 26725010]; LGALS9 (BioGRID) [PMID 31995728]; LIMK2 (IntAct/BioGRID) [PMID 25852190]; LMBR1L (BioGRID) [PMID 31073040]; LMNA (BioGRID) [PMID 27684187]; LRPPRC (BioGRID) [PMID 27684187].
SLC25A1 interacts with LRRK2 (IntAct) [PMID 24725412]; MAD2L2 (IntAct/BioGRID) [PMID 29656893, 30022168, 30154076]; MAGED1 (IntAct/BioGRID) [PMID 17353931]; MAP3K14 (IntAct/BioGRID) [PMID 31980649]; MAP4K1 (IntAct/BioGRID) [PMID 31980649]; MAPT (IntAct/BioGRID) [PMID 35063084, 36634849]; MCM2 (BioGRID) [PMID 25963833]; MCM7 (BioGRID) [PMID 27684187]; MGST3 (BioGRID) [PMID 31536960]; MLH1 (IntAct/BioGRID) [PMID 26496610]; MMGT1 (BioGRID) [PMID 27342126]; MRPL58 (IntAct/BioGRID) [PMID 20186120]; MSH2 (BioGRID) [PMID 27684187]; MYC (IntAct/BioGRID) [PMID 17314511, 29467282, 35013218]; MYLK2 (IntAct/BioGRID) [PMID 31980649]; NCAPD3 (IntAct) [PMID 29028794]; NCBP2 (IntAct) [PMID 26382858]; NCL (BioGRID) [PMID 27049334]; NDUFA4 (BioGRID) [PMID 27499296]; NDUFS1 (BioGRID) [PMID 27684187]; NEK11 (IntAct/BioGRID) [PMID 32707033]; NEK8 (IntAct/BioGRID) [PMID 32707033]; NF2 (BioGRID) [PMID 26549023]; NR2C2 (BioGRID) [PMID 30463901]; NTRK1 (BioGRID) [PMID 25921289].
SLC25A1 interacts with OCIAD1 (BioGRID) [PMID 27499296]; OTUB1 (IntAct/BioGRID) [PMID 26752685]; PAK1 (IntAct/BioGRID) [PMID 31980649]; PARP1 (BioGRID) [PMID 34079125]; PCBP1 (BioGRID) [PMID 27684187]; PCDH7 (BioGRID) [PMID 36762613]; PCSK9 (BioGRID) [PMID 23085658]; PELO (BioGRID) [PMID 27684187]; PEX3 (BioGRID) [PMID 34079125]; PHB1 (BioGRID) [PMID 27025967]; PIH1D1 (BioGRID) [PMID 28515276]; PLEKHA4 (BioGRID) [PMID 31091453]; PPT1 (BioGRID) [PMID 25865307, 26217791]; PRKCZ (IntAct/BioGRID) [PMID 32707033]; PRKDC (BioGRID) [PMID 27684187]; PRKN (BioGRID) [PMID 24244333, 35256949, 35509820]; PRPF8 (BioGRID) [PMID 28515276]; PTEN (BioGRID) [PMID 31685992]; PTK6 (IntAct/BioGRID) [PMID 31980649]; PTPMT1 (BioGRID) [PMID 27499296]; RAB11A (IntAct/BioGRID) [PMID 29568061]; RAC1 (BioGRID) [PMID 31871319]; RAC2 (BioGRID) [PMID 31871319]; RAC3 (BioGRID) [PMID 31871319]; RAF1 (IntAct/BioGRID) [PMID 31980649, 36244648].
SLC25A1 interacts with RALB (IntAct/BioGRID) [PMID 31980649]; RANBP2 (BioGRID) [PMID 27684187]; RC3H1 (BioGRID) [PMID 30209976]; RFC3 (BioGRID) [PMID 27684187]; RHOA (BioGRID) [PMID 31871319]; RHOB (BioGRID) [PMID 31871319, 34079125]; RHOBTB1 (BioGRID) [PMID 31871319]; RHOBTB2 (BioGRID) [PMID 31871319]; RHOC (BioGRID) [PMID 31871319]; RHOD (BioGRID) [PMID 31871319]; RHOF (BioGRID) [PMID 31871319]; RHOG (BioGRID) [PMID 31871319]; RHOH (BioGRID) [PMID 31871319]; RHOJ (BioGRID) [PMID 31871319]; RHOQ (BioGRID) [PMID 31871319]; RHOU (BioGRID) [PMID 31871319]; RHOV (BioGRID) [PMID 31871319]; RIPK4 (IntAct/BioGRID) [PMID 26972000]; RND1 (BioGRID) [PMID 31871319]; RND2 (BioGRID) [PMID 31871319]; RND3 (BioGRID) [PMID 31871319]; RNF113A (BioGRID) [PMID 35819319]; RNF157 (BioGRID) [PMID 28655764]; RNF31 (BioGRID) [PMID 27545878]; RNH1 (BioGRID) [PMID 27684187].
SLC25A1 interacts with ROR2 (IntAct/BioGRID) [PMID 35384245]; RPL9 (BioGRID) [PMID 26344197]; RPL9P7 (BioGRID) [PMID 26344197]; RPL9P8 (BioGRID) [PMID 26344197]; RPN1 (BioGRID) [PMID 27684187]; RPN2 (BioGRID) [PMID 27684187]; RPS26 (BioGRID) [PMID 22939629, 26344197]; RPS4X (BioGRID) [PMID 26344197]; RPS5 (BioGRID) [PMID 26344197]; RPS6 (IntAct/BioGRID) [PMID 29568061]; RPS6KA2 (IntAct/BioGRID) [PMID 32707033]; RUFY1 (BioGRID) [PMID 36282215]; RUVBL1 (BioGRID) [PMID 27684187]; RUVBL2 (BioGRID) [PMID 27684187]; RYBP (IntAct) [PMID 34316702]; SARS1 (BioGRID) [PMID 27684187]; SEC61A1 (BioGRID) [PMID 27684187]; SFXN1 (IntAct/BioGRID) [PMID 29568061]; SH3BGRL (IntAct/BioGRID) [PMID 31980649]; SIK2 (IntAct/BioGRID) [PMID 25852190]; SLC16A11 (IntAct) [PMID 28666119]; SLC25A11 (BioGRID) [PMID 27684187]; SLC25A13 (BioGRID) [PMID 27684187]; SLC25A20 (BioGRID) [PMID 31536960]; SLX4 (IntAct) [PMID 19596235].
SLC25A1 interacts with SMC4 (BioGRID) [PMID 27684187]; SNAI1 (BioGRID) [PMID 29331416]; SNCA (BioGRID) [PMID 36634849]; SOCS1 (IntAct/BioGRID) [PMID 31980649]; SOX2 (BioGRID) [PMID 34732716]; SPRTN (BioGRID) [PMID 33567341]; SQSTM1 (BioGRID) [PMID 30581152]; SRPK2 (IntAct/BioGRID) [PMID 32707033]; TARDBP (BioGRID) [PMID 27684187]; TCP1 (BioGRID) [PMID 27684187]; TFRC (BioGRID) [PMID 34709727]; TMPO (BioGRID) [PMID 27684187, 28902428]; TMPRSS2 (BioGRID) [PMID 34709727]; TNF (BioGRID) [PMID 27545878]; TNFRSF1B (IntAct) [PMID 14743216]; TRIM28 (BioGRID) [PMID 29955894]; TRIM67 (BioGRID) [PMID 36215168]; TUBA1A (IntAct/BioGRID) [PMID 29568061]; TUBA4A (BioGRID) [PMID 27684187]; TUBB (BioGRID) [PMID 27684187]; TUBB3 (BioGRID) [PMID 27684187]; UBE3A (IntAct) [PMID 29426014]; UFL1 (BioGRID) [PMID 32807901]; VAPA (IntAct/BioGRID) [PMID 26496610]; VAV1 (IntAct/BioGRID) [PMID 31980649].
SLC25A1 interacts with VCL (BIND) [PMID 15163412]; VIRMA (BioGRID) [PMID 29507755]; VKORC1 (BioGRID) [PMID 21103663]; WWOX (BioGRID) [PMID 30619736]; WWP2 (BioGRID) [PMID 31048545]; XRCC5 (BioGRID) [PMID 27684187]; XRCC6 (BioGRID) [PMID 27684187]; YBX1 (IntAct) [PMID 23986595]; YWHAH (IntAct/BioGRID) [PMID 36931259]; YWHAQ (BioGRID) [PMID 27684187]; ZC3H18 (BioGRID) [PMID 29298432]; ZNF598 (BioGRID) [PMID 28685749]; ZNF746 (BioGRID) [PMID 25315684]; ZRANB1 (BioGRID) [PMID 35944360].